Organism: Macaca mulatta
Source: Gene Ontology annotations
Aspect: biological process
Evidence codes: IEA electronic annotation

Genes annotated directly: involved in, IEA (13):
- ARG2 (arginase 2)
- FOXP3 (forkhead box P3)
- IFNG (interferon gamma)
- IL12A (interleukin 12A)
- IL12B (interleukin 12B)
- IL27RA (interleukin 27 receptor subunit alpha)
- IL36RN (interleukin 36 receptor antagonist)
- NCKAP1L (NCK associated protein 1 like)
- PRNP (prion protein)
- TGFB1 (transforming growth factor beta 1)
- TLR4 (toll like receptor 4)
- TNFSF4 (TNF superfamily member 4)
- VSIR (V-set immunoregulatory receptor)

GO term: negative regulation of interleukin-17 production
Any process that stops, prevents, or reduces the frequency, rate, or extent of production of any member of the interleukin-17 family of cytokines.
Identifier: GO:0032700
Synonyms: down regulation of interleukin-17 production; downregulation of interleukin-17 production; negative regulation of Cytotoxic T-lymphocyte-associated antigen 8 secretion; negative regulation of IL-17 production
Parent terms: is a negative regulation of cytokine production; is a regulation of interleukin-17 production
Regulates: negatively regulates interleukin-17 production
